# KDM4A (part 1 of 4)

Organism: Homo sapiens
Source: Harmonizome dataset ENCODE Transcription Factor Targets
Set type: transcription factor
Association: target gene-transcription factor associations by binding of transcription factor near transcription start site of gene
Measurement: transcription factor DNA-binding by ChIP-seq

lysine (K)-specific demethylase 4A. This gene is a member of the Jumonji domain 2 (JMJD2) family and encodes a protein containing a JmjN domain, a JmjC domain, a JD2H domain, two TUDOR domains, and two PHD-type zinc fingers. This nuclear protein functions as a trimethylation-specific demethylase, converting specific trimethylated histone residues to the dimethylated form, and as a transcriptional repressor. [provided by RefSeq, Apr 2009] (NCBI Entrez Gene Database, 9682)

Genes (10909):
A2ML1, A4GALT, AAAS, AACS, AADAT, AAGAB, AAK1, AAMDC, AAMP, AANAT, AAR2, AARD, AARS1, AARS2, AARSD1, AASDH, AASDHPPT, AASS, AATF, ABAT, ABCA1, ABCA11P, ABCA15P, ABCA17P, ABCA2,
ABCA3, ABCA5, ABCA7, ABCB10, ABCB4, ABCB6, ABCB7, ABCB8, ABCB9, ABCC1, ABCC10, ABCC13, ABCC3, ABCC4, ABCC5, ABCC6P1, ABCC8, ABCD1, ABCD2, ABCD3, ABCD4, ABCE1, ABCF2, ABCF3, ABCG2,
ABCG4, ABHD1, ABHD10, ABHD11, ABHD12, ABHD12B, ABHD13, ABHD14A, ABHD14A-ACY1, ABHD14B, ABHD15, ABHD17A, ABHD17B, ABHD17C, ABHD18, ABHD2, ABHD3, ABHD4, ABHD5, ABHD6, ABHD8, ABI1, ABI2, ABI3, ABITRAM,
ABL1, ABL2, ABLIM2, ABLIM3, ABO, ABRACL, ABRAXAS1, ABRAXAS2, ABT1, ABTB1, ABTB2, ABTB3, ACAA1, ACAA2, ACACA, ACAD10, ACAD11, ACAD8, ACAD9, ACADL, ACADM, ACADS, ACADSB, ACADVL, ACAN,
ACAP1, ACAP2, ACAP3, ACAT1, ACAT2, ACBD3, ACBD4, ACBD5, ACBD6, ACBD7, ACCS, ACD, ACE, ACER2, ACER3, ACHE, ACIN1, ACKR3, ACLY, ACO1, ACO2, ACOT1, ACOT12, ACOT13, ACOT2,
ACOT4, ACOT7, ACOT8, ACOT9, ACOX1, ACOX3, ACOXL, ACP1, ACP2, ACP3, ACP5, ACP6, ACP7, ACRBP, ACSF2, ACSF3, ACSL1, ACSL3, ACSL4, ACSL6, ACSM3, ACSS1, ACSS2, ACSS3, ACTA1,
ACTA2, ACTB, ACTC1, ACTG1, ACTL10, ACTL6A, ACTL6B, ACTMAP, ACTN2, ACTN3, ACTN4, ACTR10, ACTR1A, ACTR1B, ACTR2, ACTR3, ACTR3B, ACTR3C, ACTR5, ACTR6, ACTR8, ACTRT3, ACVR1, ACVR1B, ACVR1C,
ACVR2A, ACVR2B, ACVRL1, ACY1, ACYP1, ACYP2, ADA, ADAM10, ADAM11, ADAM12, ADAM15, ADAM17, ADAM19, ADAM22, ADAM23, ADAM30, ADAM33, ADAM8, ADAM9, ADAMTS1, ADAMTS10, ADAMTS12, ADAMTS14, ADAMTS15, ADAMTS16,
ADAMTS17, ADAMTS18, ADAMTS19, ADAMTS20, ADAMTS3, ADAMTS4, ADAMTS5, ADAMTS6, ADAMTS7, ADAMTS8, ADAMTS9, ADAMTS9-AS2, ADAMTSL1, ADAMTSL2, ADAMTSL3, ADAMTSL4, ADAMTSL5, ADAP1, ADAP2, ADAR, ADARB1, ADARB2, ADAT1, ADAT2, ADAT3,
ADCK1, ADCK2, ADCK5, ADCY1, ADCY3, ADCY4, ADCY5, ADCY6, ADCY8, ADCY9, ADCYAP1R1, ADD1, ADD2, ADD3, ADGB, ADGRA1, ADGRA2, ADGRA3, ADGRB1, ADGRB2, ADGRB3, ADGRD2, ADGRE5, ADGRF3, ADGRG2,
ADGRG6, ADGRL1, ADGRL2, ADGRL4, ADGRV1, ADH5, ADHFE1, ADI1, ADIPOR1, ADIPOR2, ADIRF, ADISSP, ADK, ADM, ADM2, ADNP, ADNP2, ADO, ADORA1, ADORA2A-AS1, ADORA2B, ADPGK, ADPRH, ADPRM, ADPRS,
ADRA1A, ADRA1B, ADRA1D, ADRA2A, ADRA2B, ADRA2C, ADRB1, ADRB2, ADRB3, ADRM1, ADSL, ADSS1, ADSS2, AEBP1, AEBP2, AEN, AFAP1, AFAP1L1, AFAP1L2, AFDN, AFDN-DT, AFF1, AFF2, AFF4, AFG1L,
AFG3L1P, AFG3L2, AFMID, AFTPH, AGA, AGAP1, AGAP11, AGAP3, AGBL2, AGBL3, AGBL4, AGBL5, AGFG1, AGFG2, AGGF1, AGK, AGL, AGMAT, AGO1, AGO2, AGO3, AGO4, AGPAT1, AGPAT2, AGPAT3,
AGPAT4, AGPAT5, AGPS, AGRN, AGTPBP1, AGTR1, AGTRAP, AHCTF1, AHCY, AHCYL1, AHCYL2, AHDC1, AHI1, AHI1-DT, AHNAK, AHNAK2, AHR, AHSA1, AHSA2P, AHSP, AIDA, AIF1L, AIFM1, AIFM2, AIFM3,
AIG1, AIMP1, AIMP2, AIP, AIRE, AIRIM, AJAP1, AJUBA, AK1, AK2, AK3, AK4, AK5, AK7, AK8, AK9, AKAIN1, AKAP1, AKAP10, AKAP11, AKAP12, AKAP13, AKAP17A, AKAP5, AKAP7,
AKAP8, AKAP8L, AKAP9, AKIP1, AKIRIN1, AKIRIN2, AKR1A1, AKR1B1, AKR1B15, AKR1E2, AKR7A2, AKR7A3, AKR7L, AKT1, AKT1S1, AKT2, AKTIP, ALAD, ALAS1, ALCAM, ALDH16A1, ALDH18A1, ALDH1A2, ALDH1A3, ALDH1B1,
ALDH1L1, ALDH1L2, ALDH2, ALDH3A2, ALDH4A1, ALDH5A1, ALDH6A1, ALDH7A1, ALDH9A1, ALDOA, ALG1, ALG10, ALG10B, ALG11, ALG12, ALG13, ALG14, ALG2, ALG3, ALG5, ALG6, ALG8, ALG9, ALK, ALKAL1,
ALKAL2, ALKBH1, ALKBH2, ALKBH3, ALKBH4, ALKBH5, ALKBH6, ALKBH7, ALKBH8, ALMS1, ALOX12, ALOX12P2, ALOX15, ALOX15B, ALOX15P1, ALOX5, ALPK3, ALPL, ALS2, ALS2CL, ALX1, ALX3, ALX4, ALYREF, AMACR,
AMD1, AMDHD1, AMDHD2, AMER1, AMER2, AMER3, AMFR, AMIGO1, AMIGO2, AMIGO3, AMMECR1L, AMN, AMN1, AMOT, AMOTL1, AMPD2, AMPD3, AMPH, AMT, AMZ2, AMZ2P1, ANAPC1, ANAPC10, ANAPC11, ANAPC13,
ANAPC15, ANAPC16, ANAPC2, ANAPC4, ANAPC5, ANAPC7, ANG, ANGEL1, ANGEL2, ANGPTL4, ANGPTL5, ANK1, ANK2, ANK3, ANKAR, ANKDD1A, ANKEF1, ANKFY1, ANKH, ANKHD1, ANKHD1-EIF4EBP3, ANKIB1, ANKK1, ANKLE1, ANKLE2,
ANKMY1, ANKMY2, ANKRA2, ANKRD10, ANKRD11, ANKRD12, ANKRD13A, ANKRD13B, ANKRD13C, ANKRD13C-DT, ANKRD13D, ANKRD16, ANKRD17, ANKRD18A, ANKRD18B, ANKRD18DP, ANKRD19P, ANKRD20A11P, ANKRD20A2P, ANKRD20A3P, ANKRD24, ANKRD26, ANKRD27, ANKRD28, ANKRD29,
ANKRD30BL, ANKRD31, ANKRD33, ANKRD33B, ANKRD34A, ANKRD34B, ANKRD34C, ANKRD35, ANKRD36, ANKRD36B, ANKRD36BP2, ANKRD37, ANKRD39, ANKRD40, ANKRD42, ANKRD44, ANKRD45, ANKRD46, ANKRD49, ANKRD50, ANKRD52, ANKRD53, ANKRD54, ANKRD6, ANKRD63,
ANKRD65, ANKRD9, ANKS1A, ANKS1B, ANKS3, ANKS6, ANKZF1, ANLN, ANO1, ANO10, ANO2, ANO3, ANO4, ANO5, ANO6, ANO8, ANO9, ANOS1, ANP32A, ANP32B, ANP32E, ANPEP, ANTKMT, ANTXR1, ANTXR2,
ANXA11, ANXA2, ANXA2R, ANXA3, ANXA4, ANXA5, ANXA6, ANXA7, ANXA9, AOPEP, AOX1, AP1AR, AP1B1, AP1G1, AP1G2, AP1M1, AP1M2, AP1S1, AP1S2, AP1S3, AP2A1, AP2A2, AP2B1, AP2M1, AP2S1,
AP3B1, AP3B2, AP3D1, AP3M1, AP3M2, AP3S1, AP3S2, AP4B1, AP4E1, AP4M1, AP4S1, AP5M1, AP5S1, AP5Z1, APAF1, APBA1, APBA2, APBA3, APBB1, APBB1IP, APBB2, APBB3, APC, APC2, APCDD1,
APCDD1L, APEH, APEX1, APEX2, APH1A, APH1B, API5, APIP, APLF, APLN, APLP1, APLP2, APMAP, APOA1, APOA5, APOB, APOBEC3B, APOC1, APOC1P1, APOE, APOL2, APOLD1, APOM, APOO, APOOL,
APP, APPBP2, APPL1, APPL2, APRT, APTX, AQP11, AQP3, AQP4-AS1, AQP5, AQR, AR, ARAF, ARAP1, ARAP2, ARAP3, ARB2A, ARC, ARCN1, AREL1, ARF1, ARF3, ARF4, ARF5, ARF6,
ARFGAP1, ARFGAP2, ARFGAP3, ARFGEF1, ARFGEF2, ARFGEF3, ARFIP1, ARFIP2, ARFRP1, ARG2, ARGLU1, ARHGAP1, ARHGAP10, ARHGAP11A, ARHGAP11B, ARHGAP12, ARHGAP17, ARHGAP18, ARHGAP19, ARHGAP19-SLIT1, ARHGAP20, ARHGAP21, ARHGAP22, ARHGAP23, ARHGAP24,
ARHGAP26, ARHGAP27, ARHGAP29, ARHGAP31, ARHGAP33, ARHGAP36, ARHGAP4, ARHGAP40, ARHGAP42, ARHGAP44, ARHGAP45, ARHGAP5, ARHGAP5-AS1, ARHGAP6, ARHGAP8, ARHGDIA, ARHGDIG, ARHGEF1, ARHGEF10, ARHGEF10L, ARHGEF11, ARHGEF12, ARHGEF16, ARHGEF17, ARHGEF18,
ARHGEF19, ARHGEF2, ARHGEF25, ARHGEF26, ARHGEF26-AS1, ARHGEF28, ARHGEF3, ARHGEF37, ARHGEF39, ARHGEF4, ARHGEF40, ARHGEF7, ARHGEF9, ARID1A, ARID1B, ARID2, ARID3A, ARID3B, ARID3C, ARID4A, ARID4B, ARID5A, ARID5B, ARIH1, ARIH2,
ARIH2OS, ARK2C, ARK2N, ARL1, ARL10, ARL11, ARL13B, ARL14EP, ARL15, ARL16, ARL2, ARL2-SNX15, ARL2BP, ARL3, ARL4A, ARL4C, ARL4D, ARL5A, ARL5B, ARL5C, ARL6, ARL6IP1, ARL6IP4, ARL6IP5, ARL6IP6,
ARL8A, ARL8B, ARL9, ARMC1, ARMC10, ARMC2, ARMC3, ARMC5, ARMC6, ARMC7, ARMC8, ARMC9, ARMCX1, ARMCX2, ARMCX3, ARMCX4, ARMCX5, ARMCX5-GPRASP2, ARMCX6, ARMH1, ARMH3, ARMH4, ARNT, ARNT2, ARPC1A,
ARPC1B, ARPC2, ARPC3, ARPC4, ARPC4-TTLL3, ARPC5, ARPC5L, ARPIN, ARPIN-AP3S2, ARPP19, ARRB1, ARRB2, ARRDC1, ARRDC1-AS1, ARRDC2, ARRDC3, ARRDC4, ARSA, ARSB, ARSD, ARSI, ARSJ, ARSK, ART3, ART5,
ARTN, ARV1, ARVCF, ARX, AS3MT, ASAH1, ASAH2B, ASAP1, ASAP2, ASAP3, ASB1, ASB13, ASB16-AS1, ASB2, ASB3, ASB6, ASB7, ASB8, ASCC1, ASCC2, ASCC3, ASCL1, ASCL2, ASCL4, ASF1A,
ASF1B, ASGR1, ASH1L, ASH2L, ASIC1, ASIC2, ASL, ASMT, ASMTL-AS1, ASNS, ASNSD1, ASPG, ASPH, ASPHD1, ASPHD2, ASPM, ASPSCR1, ASRGL1, ASS1, ASTE1, ASTL, ASTN1, ASTN2, ASXL1, ASXL2,
ASXL3, ATAD1, ATAD2, ATAD2B, ATAD3A, ATAD3B, ATAD5, ATCAY, ATE1, ATF1, ATF2, ATF4, ATF5, ATF6, ATF6B, ATF7, ATF7IP, ATF7IP2, ATG10, ATG101, ATG12, ATG13, ATG14, ATG16L1, ATG16L2,
ATG2A, ATG2B, ATG3, ATG4A, ATG4B, ATG4C, ATG4D, ATG5, ATG7, ATG9A, ATIC, ATL1, ATL2, ATL3, ATM, ATMIN, ATN1, ATOH1, ATOH7, ATOH8, ATOSA, ATOSB, ATOX1, ATP10A, ATP10D,
ATP11A, ATP11AUN, ATP11B, ATP12A, ATP13A1, ATP13A2, ATP1A1, ATP1A1-AS1, ATP1A2, ATP1A3, ATP1B1, ATP1B2, ATP1B3, ATP2A1, ATP2A2, ATP2A3, ATP2B2, ATP2B4, ATP2C2, ATP5F1A, ATP5F1B, ATP5F1C, ATP5F1D, ATP5F1E, ATP5IF1,
ATP5MC1, ATP5MC2, ATP5MC3, ATP5ME, ATP5MF, ATP5MF-PTCD1, ATP5MG, ATP5MJ, ATP5PB, ATP5PD, ATP5PF, ATP5PO, ATP6AP1, ATP6AP2, ATP6V0A1, ATP6V0A2, ATP6V0A4, ATP6V0B, ATP6V0C, ATP6V0D1, ATP6V0E1, ATP6V0E2, ATP6V1A, ATP6V1B2, ATP6V1C1,
ATP6V1C2, ATP6V1D, ATP6V1E1, ATP6V1F, ATP6V1G1, ATP6V1G2, ATP6V1H, ATP7A, ATP7B, ATP8A1, ATP8A2, ATP8B1, ATP8B2, ATP8B3, ATP8B5P, ATP9A, ATP9B, ATPAF1, ATPAF2, ATPSCKMT, ATR, ATRAID, ATRIP, ATRN, ATRNL1,
ATRX, ATXN1, ATXN10, ATXN1L, ATXN2, ATXN2L, ATXN3, ATXN7, ATXN7L1, ATXN7L2, ATXN7L3, ATXN7L3B, ATXN8OS, AUH, AUNIP, AUP1, AURKA, AURKAIP1, AURKB, AUTS2, AVEN, AVL9, AVP, AVPI1, AVPR1A,
AVPR1B, AXDND1, AXIN1, AXIN2, AXL, AZI2, AZIN1, AZIN2, B2M, B3GALNT1, B3GALNT2, B3GALT4, B3GALT5-AS1, B3GALT6, B3GAT1, B3GAT2, B3GAT3, B3GLCT, B3GNT1, B3GNT2, B3GNT3, B3GNT4, B3GNT5, B3GNT7, B3GNT8,
B3GNT9, B4GALNT1, B4GALNT2, B4GALNT3, B4GALNT4, B4GALT1, B4GALT2, B4GALT3, B4GALT4, B4GALT5, B4GALT6, B4GALT7, B9D1, B9D2, BAALC, BAALC-AS2, BABAM1, BABAM2, BACC1, BACE1, BACE2, BACH2, BAD, BAG1, BAG2,
BAG3, BAG4, BAG5, BAGE, BAGE2, BAGE3, BAGE4, BAGE5, BAHCC1, BAIAP2, BAIAP2L1, BAIAP3, BAK1, BAMBI, BANF1, BANK1, BANP, BAP1, BARD1, BARHL1, BARHL2, BARX1, BARX2, BASP1, BASP1-AS1,
BATF2, BATF3, BAX, BAZ1A, BAZ1B, BAZ2A, BAZ2B, BBC3, BBIP1, BBLN, BBOF1, BBS1, BBS10, BBS12, BBS2, BBS4, BBS5, BBS7, BBS9, BBX, BCAM, BCAN, BCAP29, BCAP31, BCAR3,
BCAS2, BCAS3, BCAS4, BCAT1, BCAT2, BCCIP, BCDIN3D, BCKDHA, BCKDHB, BCKDK, BCL10, BCL11A, BCL11B, BCL2, BCL2L1, BCL2L10, BCL2L11, BCL2L12, BCL2L13, BCL2L2, BCL2L2-PABPN1, BCL3, BCL6, BCL6B, BCL7A,
BCL7B, BCL7C, BCL9, BCL9L, BCLAF1, BCOR, BCORP1, BCR, BCRP2, BCS1L, BDKRB2, BDNF, BDNF-AS, BDP1, BEAN1, BECN1, BEGAIN, BEND3, BEND4, BEND5, BEND6, BEST2, BEST4, BET1, BET1L,
BEX1, BEX2, BEX3, BEX4, BFAR, BFSP1, BGN, BHLHA15, BHLHA9, BHLHE22, BHLHE23, BHLHE40, BHLHE41, BHMT, BICC1, BICD1, BICD2, BICDL1, BICDL2, BICDL3P, BICRA, BID, BIK, BIN1, BIN3,
BIRC2, BIRC3, BIRC5, BIRC6, BIVM, BKGD, BLCAP, BLM, BLMH, BLOC1S1, BLOC1S1-RDH5, BLOC1S2, BLOC1S3, BLOC1S4, BLOC1S5, BLOC1S5-TXNDC5, BLOC1S6, BLTP2, BLVRA, BLVRB, BLZF1, BMAL1, BMAL2, BMERB1, BMF,
BMI1, BMP1, BMP2, BMP2K, BMP3, BMP4, BMP6, BMP7, BMP8A, BMP8B, BMPER, BMPR1A, BMPR1B, BMPR2, BMS1, BMS1P4, BNC1, BNC2, BNIP1, BNIP2, BNIP3, BNIP3L, BOC, BOD1, BOD1L1,
BOK, BOK-AS1, BOLA1, BOLA3, BOLA3-DT, BOLL, BOP1, BORA, BORCS5, BORCS6, BORCS7, BORCS7-ASMT, BORCS8, BORCS8-MEF2B, BPGM, BPHL, BPIFB2, BPNT1, BPNT2, BPTF, BRAF, BRAP, BRAT1, BRCA1, BRCA2,
BRCC3, BRD10, BRD3, BRD3OS, BRD7, BRD8, BRD9, BRF1, BRF2, BRI3, BRI3BP, BRINP1, BRINP2, BRINP3, BRIP1, BRIX1, BRK1, BRME1, BRMS1, BRMS1L, BROX, BRPF1, BRPF3, BRSK1, BRSK2,
BRWD1, BRWD1-AS1, BRWD3, BSCL2, BSDC1, BSG, BSN, BSN-DT, BSND, BSPRY, BST1, BSX, BTAF1, BTBD1, BTBD10, BTBD17, BTBD19, BTBD2, BTBD3, BTBD6, BTBD7, BTBD8, BTBD9, BTC, BTD,
BTF3, BTF3L4, BTG1, BTG2, BTG3, BTG4, BTN1A1, BTN2A1, BTN2A2, BTN2A3P, BTN3A2, BTRC, BUB1, BUB1B, BUB3, BUD13, BUD31, BYSL, BZW1, BZW2, C10orf53, C10orf67, C10orf88, C10orf95, C11orf24,
C11ORF48, C11orf52, C11orf58, C11orf65, C11orf68, C11orf71, C11orf86, C11orf87, C11orf91, C11orf96, C12orf42, C12orf43, C12orf56, C12orf57, C12orf60, C12orf75, C14orf119, C14orf132, C14orf39, C14orf93, C15orf40, C15orf61, C16orf46, C16orf78, C16orf86,
C16orf95, C17orf100, C17orf107, C17orf58, C17orf75, C18ORF21, C18orf32, C18orf54, C19orf12, C19orf25, C19orf33, C19orf44, C19orf47, C19orf48P, C19orf53, C19orf73, C19orf81, C1D, C1GALT1, C1GALT1C1, C1orf115, C1orf122, C1orf159, C1orf174, C1orf198,
C1orf21, C1orf210, C1orf216, C1orf220, C1orf35, C1orf50, C1orf52, C1orf53, C1orf56, C1orf74, C1orf87, C1orf94, C1QBP, C1QL1, C1QL2, C1QL3, C1QL4, C1QTNF1, C1QTNF12, C1QTNF2, C1QTNF4, C1QTNF6, C1QTNF7, C1R, C1RL,
C1RL-AS1, C1S, C20orf144, C20orf96, C21orf58, C21orf91, C22orf15, C22orf23, C22orf39, C2CD2, C2CD2L, C2CD3, C2CD4A, C2CD4B, C2CD4C, C2CD4D, C2CD5, C2orf15, C2orf42, C2orf68, C2orf69, C2orf72, C2orf76, C3orf18, C3orf38,
C3orf52, C3orf62, C3orf70, C3orf80, C4orf33, C4orf36, C4orf46, C5orf15, C5orf22, C5orf24, C5orf34, C5orf63, C6orf118, C6orf120, C6orf132, C6orf141, C6orf52, C6orf89, C7orf25, C7orf57, C8G, C8orf33, C8orf34, C8orf44, C8orf44-SGK3,
C8orf48, C8orf58, C8orf76, C8orf82, C9orf163, C9orf40, C9orf43, C9orf50, C9orf72, C9orf78, C9orf85, CA10, CA11, CA12, CA13, CA14, CA2, CA3, CA4, CA5B, CA5BP1, CA6, CA7, CA8, CAAP1,
CAB39, CAB39L, CABCOCO1, CABIN1, CABLES1, CABLES2, CABP1, CABP7, CABYR, CACFD1, CACHD1, CACNA1A, CACNA1B, CACNA1C, CACNA1D, CACNA1E, CACNA1G, CACNA1H, CACNA2D1, CACNA2D3, CACNB1, CACNB2, CACNB3, CACNB4, CACNG2,
CACNG3, CACNG4, CACNG6, CACNG8, CACTIN, CACTIN-AS1, CACUL1, CACYBP, CAD, CADM1, CADM2, CADM3, CADM4, CADPS, CADPS2, CAGE1, CAHM, CALB1, CALB2, CALCA, CALCB, CALCOCO1, CALCOCO2, CALCR, CALCRL,
CALD1, CALHM2, CALHM5, CALHM6, CALM1, CALM2, CALM3, CALR, CALR3, CALU, CALY, CAMK1, CAMK1D, CAMK1G, CAMK2B, CAMK2D, CAMK2G, CAMK2N1, CAMK2N2, CAMK4, CAMKK1, CAMKK2, CAMKMT, CAMKV, CAMLG,
CAMSAP1, CAMSAP2, CAMSAP3, CAMTA1, CAMTA2, CAND1, CAND2, CANT1, CANX, CAP1, CAP2, CAPG, CAPN1, CAPN10, CAPN15, CAPN5, CAPN6, CAPN7, CAPNS1, CAPRIN1, CAPRIN2, CAPS2, CAPZA1, CAPZA2, CAPZB,
CARD10, CARD11, CARD19, CARD8, CARD8-AS1, CARF, CARHSP1, CARINH, CARM1, CARMIL1, CARMIL2, CARMIL3, CARNMT1, CARNS1, CARS1, CARS2, CARTPT, CASC15, CASC2, CASC3, CASD1, CASK, CASKIN1, CASKIN2, CASP10,
CASP2, CASP3, CASP6, CASP7, CASP8, CASP8AP2, CASP9, CASR, CAST, CASTOR1, CASTOR3P, CASZ1, CAT, CATSPER2P1, CATSPERD, CATSPERE, CATSPERG, CAV1, CAV2, CAVIN1, CAVIN3, CBARP, CBFA2T2, CBFB, CBL,
CBLB, CBLC, CBLL1, CBLN1, CBLN3, CBLN4, CBR1, CBR3, CBR4, CBX1, CBX2, CBX3, CBX3P2, CBX4, CBX5, CBX6, CBX7, CBX8, CBY1, CC2D1A, CC2D1B, CC2D2B, CCAR1, CCAR2, CCBE1,
CCDC102A, CCDC102B, CCDC106, CCDC107, CCDC110, CCDC112, CCDC117, CCDC12, CCDC121, CCDC122, CCDC124, CCDC126, CCDC127, CCDC13, CCDC134, CCDC136, CCDC137, CCDC138, CCDC14, CCDC140, CCDC142, CCDC146, CCDC148, CCDC15, CCDC150,
CCDC152, CCDC157, CCDC159, CCDC160, CCDC163, CCDC167, CCDC169, CCDC169-SOHLH2, CCDC170, CCDC171, CCDC172, CCDC174, CCDC175, CCDC178, CCDC18, CCDC180, CCDC181, CCDC184, CCDC185, CCDC186, CCDC191, CCDC22, CCDC24, CCDC25, CCDC28A,
CCDC28B, CCDC3, CCDC32, CCDC34, CCDC38, CCDC39, CCDC40, CCDC42, CCDC43, CCDC47, CCDC50, CCDC51, CCDC57, CCDC59, CCDC6, CCDC61, CCDC62, CCDC63, CCDC66, CCDC68, CCDC69, CCDC7, CCDC70, CCDC71, CCDC71L,
CCDC74A, CCDC74B, CCDC77, CCDC78, CCDC8, CCDC80, CCDC81, CCDC82, CCDC83, CCDC85A, CCDC85B, CCDC85C, CCDC86, CCDC87, CCDC88A, CCDC88B, CCDC88C, CCDC9, CCDC90B, CCDC92, CCDC93, CCDC97, CCER1, CCKBR, CCL2,
CCM2, CCN1, CCN2, CCN3, CCNA1, CCNA2, CCNB1, CCNB1IP1, CCNB2, CCNC, CCND1, CCND2, CCND3, CCNDBP1, CCNE1, CCNE2, CCNF, CCNG1, CCNG2, CCNH, CCNI, CCNI2, CCNJ, CCNJL, CCNK,
CCNL1, CCNL2, CCNO, CCNP, CCNQ, CCNT1, CCNT2, CCNYL1, CCP110, CCPG1, CCR10, CCS, CCSAP, CCSER1, CCSER2, CCT2, CCT3, CCT4, CCT5, CCT6A, CCT6A2P, CCT6A3P, CCT6B, CCT7, CCT8,
CCZ1, CCZ1B, CD109, CD151, CD160, CD164, CD164L2, CD177, CD1D, CD200, CD24, CD274, CD276, CD2AP, CD2BP2, CD300A, CD302, CD320, CD34, CD38, CD40, CD44, CD46, CD47, CD55,
CD58, CD59, CD63, CD68, CD7, CD70, CD72, CD74, CD79B, CD81, CD82, CD83, CD8A, CD8B, CD9, CD99L2, CD99P1, CDA, CDADC1, CDAN1, CDC123, CDC14A, CDC14B, CDC16, CDC20,
CDC20B, CDC23, CDC25A, CDC25B, CDC25C, CDC26, CDC27, CDC34, CDC37, CDC37L1, CDC40, CDC42, CDC42BPA, CDC42BPB, CDC42BPG, CDC42EP1, CDC42EP2, CDC42EP3, CDC42EP4, CDC42EP5, CDC42SE1, CDC42SE2, CDC45, CDC5L, CDC6,
CDC7, CDC73, CDCA2, CDCA3, CDCA4, CDCA5, CDCA7, CDCA7L, CDCA8, CDCP1, CDH1, CDH11, CDH12, CDH13, CDH15, CDH18, CDH2, CDH22, CDH23, CDH24, CDH3, CDH4, CDH6, CDH7, CDH8,
CDH9, CDHR1, CDHR2, CDHR3, CDIN1, CDIP1, CDIPT, CDK1, CDK10, CDK11A, CDK11B, CDK12, CDK13, CDK16, CDK17, CDK18, CDK19, CDK2, CDK20, CDK2AP1, CDK2AP2, CDK4, CDK5, CDK5R1, CDK5R2,
CDK5RAP1, CDK5RAP2, CDK5RAP3, CDK6, CDK7, CDK8, CDK9, CDKAL1, CDKL1, CDKL2, CDKL3, CDKL4, CDKL5, CDKN1B, CDKN1C, CDKN2A, CDKN2A-AS1, CDKN2AIP, CDKN2B, CDKN2B-AS1, CDKN2C, CDKN2D, CDKN3, CDNF, CDO1,
CDON, CDPF1, CDR2, CDR2L, CDRT15P3, CDS1, CDS2, CDT1, CDV3, CDX1, CDX2, CDX4, CDYL2, CEBPA, CEBPB, CEBPD, CEBPE, CEBPG, CEBPZ, CECR3, CECR7, CELF1, CELF3, CELF4, CELF5,
CELF6, CELSR1, CELSR2, CELSR3, CEMIP, CEMP1, CENATAC, CENPA, CENPB, CENPBD1P, CENPC, CENPE, CENPF, CENPH, CENPI, CENPK, CENPL, CENPM, CENPN, CENPO, CENPP, CENPQ, CENPS, CENPS-CORT, CENPT,
CENPU, CENPV, CENPW, CEP104, CEP112, CEP120, CEP126, CEP131, CEP135, CEP15, CEP152, CEP162, CEP164, CEP170, CEP170B, CEP19, CEP192, CEP20, CEP250, CEP290, CEP295, CEP350, CEP41, CEP43, CEP44,
CEP55, CEP57, CEP57L1, CEP63, CEP68, CEP70, CEP72, CEP76, CEP78, CEP83, CEP85, CEP85L, CEP89, CEP95, CEP97, CEPT1, CER1, CERCAM, CERK, CERKL, CERS1, CERS2, CERS4, CERS5, CERS6,
CERT1, CES2, CES3, CETN2, CETN3, CETN4P, CFAP100, CFAP119, CFAP144, CFAP161, CFAP184, CFAP20, CFAP206, CFAP20DC, CFAP210, CFAP221, CFAP263, CFAP276, CFAP298, CFAP299, CFAP300, CFAP36, CFAP410, CFAP418, CFAP43,
CFAP44, CFAP45, CFAP46, CFAP47, CFAP52, CFAP53, CFAP57, CFAP58, CFAP61, CFAP65, CFAP68, CFAP69, CFAP70, CFAP73, CFAP74, CFAP77, CFAP90, CFAP91, CFAP92, CFAP95, CFAP97, CFAP97D1, CFD, CFDP1, CFL1,
CFL1P1, CFL2, CFLAR, CFTR, CGAS, CGB7, CGGBP1, CGN, CGNL1, CGREF1, CGRRF1, CH25H, CHAC1, CHAC2, CHAD, CHAF1A, CHAF1B, CHAMP1, CHCHD1, CHCHD10, CHCHD2, CHCHD3, CHCHD4, CHCHD5, CHCHD6,
CHCHD7, CHCT1, CHD1L, CHD2, CHD3, CHD4, CHD5, CHD6, CHD7, CHD8, CHD9, CHDH, CHEK1, CHEK2, CHERP, CHFR, CHGA, CHGB, CHIC1, CHIC2, CHKA, CHKB, CHKB-CPT1B, CHL1, CHLSN,
CHM, CHMP1A, CHMP1B, CHMP2A, CHMP2B, CHMP3, CHMP4A, CHMP4B, CHMP4C, CHMP5, CHMP6, CHN1, CHN2, CHORDC1, CHP1, CHP2, CHPF, CHPF2, CHPT1, CHRAC1, CHRD, CHRDL1, CHRDL2, CHRM2, CHRNA3,
CHRNA4, CHRNA5, CHRNA7, CHRNA9, CHRNB1, CHRNB2, CHRNB4, CHST1, CHST10, CHST11, CHST12, CHST13, CHST14, CHST15, CHST2, CHST3, CHST4, CHST6, CHST7, CHST8, CHST9, CHSY1, CHSY3, CHTF18, CHTF8,
CHTOP, CHUK, CHURC1, CHURC1-FNTB, CIAO1, CIAO2A, CIAO2B, CIAO3, CIAPIN1, CIART, CIB1, CIB2, CIBAR1, CIBAR1-DT, CIC, CIDEA, CIDECP1, CIITA, CILK1, CILP2, CIMAP1B, CIMAP3, CIMIP1, CIMIP2C, CIMIP5,
CIMIP6, CINP, CIP2A, CIPC, CIROZ, CIRSR, CISD1, CISD2, CISD3, CISH, CIT, CITED1, CITED2, CITED4, CIZ1, CKAP2, CKAP2L, CKAP4, CKAP5, CKB, CKLF, CKLF-CMTM1, CKM, CKMT2, CKS1B,
CKS2, CLASP1, CLASP2, CLASRP, CLBA1, CLCC1, CLCF1, CLCN2, CLCN3, CLCN4, CLCN5, CLCN6, CLCN7, CLDN1, CLDN11, CLDN12, CLDN19, CLDN23, CLDN3, CLDN4, CLDN5, CLDN7, CLDN9, CLDND1, CLDND2,
CLEC11A, CLEC14A, CLEC16A, CLEC2L, CLEC4G, CLEC4GP1, CLGN, CLHC1, CLIC3, CLIC4, CLIC6, CLINT1, CLIP1, CLIP2, CLIP3, CLIP4, CLK1, CLK2, CLK4, CLMB, CLMN, CLMP, CLN3, CLN5, CLN6,
CLN8, CLNS1A, CLOCK, CLP1, CLPB, CLPP, CLPSL2, CLPTM1, CLPTM1L, CLPX, CLSPN, CLSTN1, CLSTN2, CLSTN3, CLTA, CLTB, CLTC, CLTCL1, CLU, CLUH, CLUHP3, CLUL1, CLVS1, CLVS2, CLXN,
CLYBL, CMAS, CMBL, CMC1, CMC2, CMC4, CMIP, CMPK1, CMPK2, CMSS1, CMTM2, CMTM3, CMTM4, CMTM5, CMTM6, CMTM7, CMTM8, CMTR1, CMTR2, CMYA5, CNBP, CNDP2, CNEP1R1, CNGA3, CNIH1,
CNIH2, CNIH3, CNIH4, CNKSR1, CNKSR2, CNKSR3, CNMD, CNN1, CNN2, CNN3, CNNM1, CNNM2, CNNM3, CNNM4, CNOT1, CNOT10, CNOT11, CNOT2, CNOT3, CNOT4, CNOT6, CNOT6L, CNOT7, CNOT8, CNOT9,
CNP, CNPPD1, CNPY1, CNPY2, CNPY3, CNPY4, CNR1, CNRIP1, CNST, CNTD1, CNTFR, CNTLN, CNTN1, CNTN2, CNTN4, CNTN5, CNTNAP1, CNTNAP2, CNTNAP3B, CNTNAP4, CNTNAP5, CNTROB, COA1, COA3, COA4,
COA5, COA6, COA7, COA8, COASY, COBL, COBLL1, COCH, COG1, COG2, COG3, COG4, COG5, COG6, COG7, COG8, COIL, COL11A1, COL12A1, COL13A1, COL14A1, COL15A1, COL16A1, COL19A1, COL1A2,
COL20A1, COL21A1, COL22A1, COL23A1, COL24A1, COL25A1, COL26A1, COL27A1, COL2A1, COL4A1, COL4A2, COL4A3, COL4A4, COL4A5, COL4A6, COL5A1, COL5A2, COL5A3, COL6A1, COL6A2, COL6A4P1, COL6A5, COL7A1, COL8A1, COL9A2,
COL9A3, COLCA1, COLEC11, COLEC12, COLGALT1, COLGALT2, COMMD1, COMMD10, COMMD2, COMMD3, COMMD3-BMI1, COMMD4, COMMD5, COMMD6, COMMD7, COMMD8, COMMD9, COMP, COMT, COMTD1, COP1, COPA, COPB1, COPB2, COPE,
COPG1, COPG2, COPRS, COPS2, COPS3, COPS4, COPS5, COPS6, COPS7A, COPS7B, COPS8, COPS9, COPZ1, COPZ2, COQ10A, COQ10B, COQ2, COQ3, COQ4, COQ5, COQ6, COQ7, COQ8A, COQ8B, COQ9,
CORIN, CORO1A, CORO1B, CORO1C, CORO2A, CORO2B, CORO6, CORO7, CORO7-PAM16, COTL1, COX10, COX11, COX14, COX15, COX16, COX17, COX18, COX19, COX20, COX4I1, COX5A, COX5B, COX6A1, COX6A2, COX6B1,
COX6B2, COX6C, COX7A2, COX7A2L, COX7B, COX7C, COX8A, COXFA4, COXFA4L2, COXFA4L3, CPA5, CPAMD8, CPAP, CPD, CPE, CPEB1, CPEB2, CPEB3, CPEB4, CPED1, CPLANE1, CPLANE2, CPLX1, CPLX2, CPLX3,
CPNE1, CPNE2, CPNE3, CPNE4, CPNE5, CPNE7, CPNE8, CPNE9, CPOX, CPPED1, CPQ, CPS1, CPSF1, CPSF2, CPSF3, CPSF4, CPSF6, CPSF7, CPT1A, CPT1C, CPT2, CPTP, CPVL, CPXM1, CPXM2,
CPZ, CR1, CR2, CRABP1, CRABP2, CRACDL, CRACR2A, CRACR2B, CRADD, CRAMP1, CRAT, CRB2, CRB3, CRBN, CRCP, CREB1, CREB3, CREB3L1, CREB3L2, CREB3L4, CREBBP, CREBL2, CREBRF, CREBZF, CREG1,
CREG2, CRELD1, CRELD2, CREM, CRH, CRHBP, CRIM1, CRIP1, CRIP2, CRIP3, CRIPT, CRISPLD1, CRISPLD2, CRK, CRKL, CRLF1, CRLF3, CRLS1, CRMA, CROCC, CROT, CRPPA, CRTAC1, CRTAP, CRTC1,
CRTC2, CRTC3, CRY1, CRY2, CRYBA2, CRYBB1, CRYBB2P1, CRYBG1, CRYGD, CRYGN, CRYL1, CRYM, CRYZ, CRYZL1, CS, CSAD, CSDC2, CSDE1, CSE1L, CSF1, CSF2RA, CSF2RB, CSGALNACT2, CSK, CSKMT,
CSMD1, CSMD2, CSMD3, CSNK1A1, CSNK1D, CSNK1E, CSNK1G1, CSNK1G2, CSNK1G3, CSNK2A1, CSNK2A2, CSPG4, CSPG5, CSPP1, CSRNP1, CSRNP2, CSRNP3, CSRP1, CSRP2, CST3, CST6, CSTB, CSTF1, CSTF2, CSTF2T

Link: http://www.ncbi.nlm.nih.gov/gene/9682
